Set: Purkinje neurons in Cerebellum
Species: Homo sapiens
Database: Enrichr library Descartes Cell Types and Tissue 2021
Set type: marker genes of a cell type
Resource: https://descartes.brotmanbaty.org/bbi/human-gene-expression-during-development/

Genes (74):
- VIT (vitrin)
- RNU6-1131P (RNA, U6 small nuclear 1131, pseudogene)
- ARG1 (arginase 1)
- SLC1A6 (solute carrier family 1 member 6)
- IFNG-AS1 (IFNG regulatory antisense RNA 1)
- SKOR2 (SKI family transcriptional corepressor 2)
- AP1M2 (adaptor related protein complex 1 subunit mu 2)
- API5P2 (apoptosis inhibitor 5 pseudogene 2)
- ABCA17P (ATP binding cassette subfamily A member 17, pseudogene)
- NDNF (neuron derived neurotrophic factor)
- ESRRB (estrogen related receptor beta)
- CA8 (carbonic anhydrase 8 (inactive))
- CALB1 (calbindin 1)
- EGOT (eosinophil granule ontogeny transcript)
- IL1RAPL2 (interleukin 1 receptor accessory protein like 2)
- TAF4B (TATA-box binding protein associated factor 4b)
- DAB1 (DAB adaptor protein 1)
- CORIN (corin, serine peptidase)
- TRIM60P13 (tripartite motif containing 60 pseudogene 13)
- PRMT8 (protein arginine methyltransferase 8)
- PTGER3 (prostaglandin E receptor 3)
- TDRD5 (tudor domain containing 5)
- WNT16 (Wnt family member 16)
- RPL7P31 (ribosomal protein L7 pseudogene 31)
- LINC01047 (long independently transcribed non-coding RNA 1047)
- ESRP1 (epithelial splicing regulatory protein 1)
- ATP2B2-IT2 (ATP2B2 intronic transcript 2)
- DCDC2C (doublecortin domain containing 2C)
- SEMA3E (semaphorin 3E)
- PRSS56 (serine protease 56)
- HSPA12A (heat shock protein family A (Hsp70) member 12A)
- RNU6-1175P (RNA, U6 small nuclear 1175, pseudogene)
- COL24A1 (collagen type XXIV alpha 1 chain)
- ENPP7P8 (ectonucleotide pyrophosphatase/phosphodiesterase 7 pseudogene 8)
- LINC00559 (long independently transcribed non-coding RNA 559)
- NPSR1 (neuropeptide S receptor 1)
- PPP1R2P5 (protein phosphatase 1 regulatory inhibitor subunit 2 pseudogene 5)
- RORA (RAR related orphan receptor A)
- RNU6-697P (RNA, U6 small nuclear 697, pseudogene)
- FGF3 (fibroblast growth factor 3)
- ANO1 (anoctamin 1)
- LOXL1-AS1 (LOXL1 antisense RNA 1)
- RN7SL132P (RNA, 7SL, cytoplasmic 132, pseudogene)
- SLCO4C1 (solute carrier organic anion transporter family member 4C1)
- MED28P8 (mediator complex subunit 28 pseudogene 8)
- AIPL1 (AIP like 1 HSP90 co-chaperone)
- PDE11A (phosphodiesterase 11A)
- METTL21C (methyltransferase 21C, AARS1 lysine)
- ATP2B2-IT1 (ATP2B2 intronic transcript 1)
- KLF5 (KLF transcription factor 5)
- GPC3 (glypican 3)
- HS3ST2 (heparan sulfate-glucosamine 3-sulfotransferase 2)
- ST13P20 (ST13, Hsp70 interacting protein pseudogene 20)
- FAM153CP (family with sequence similarity 153 member C, pseudogene)
- COL6A5 (collagen type VI alpha 5 chain)
- LINC00353 (long independently transcribed non-coding RNA 353)
- FOXP2 (forkhead box P2)
- GPR39 (G protein-coupled receptor 39)
- SHH (sonic hedgehog signaling molecule)
- ANKRD33B (ankyrin repeat domain 33B)
- GNAT3 (G protein subunit alpha transducin 3)
- ARHGEF33 (Rho guanine nucleotide exchange factor 33)
- SNORD38
- ITPR1-DT (ITPR1 divergent transcript)
- FGF19 (fibroblast growth factor 19)
- LINCMD1 (long independently transcribed non-coding RNA, muscle differentiation 1)
- LINC00299 (long independently transcribed non-coding RNA 299)
- POSTN (periostin)
- COL6A6 (collagen type VI alpha 6 chain)
- CYP4Z2P (cytochrome P450 family 4 subfamily Z member 2, pseudogene)
- CDS1 (CDP-diacylglycerol synthase 1)
- ITPR1 (inositol 1,4,5-trisphosphate receptor type 1)
- RPL3P13 (ribosomal protein L3 pseudogene 13)
- KCTD9P2 (potassium channel tetramerization domain containing 9 pseudogene 2)
